Disease: angiomyolipoma
Species: Rattus norvegicus
Database: Alliance of Genome Resources disease annotations
Description: A cell type benign neoplasm that is primarily located in the kidneys but may be found in the lungs, liver or other organs and is derived from perivascular epithelioid cells.
Identifier: DOID:3314
Synonyms: angiomyolipomas
Parent terms: is a cell type benign neoplasm; is a perivascular epithelioid cell tumor; is a Adipose Tissue Neoplasms
Child terms with annotated genes: hepatic angiomyolipoma (1); kidney angiomyolipoma (1)
Evidence codes: IEA electronic annotation

Associated genes (6):
- Pten (phosphatase and tensin homolog): marker via orthology, IEA based on PTEN (Hsa)
- Ogg1 (8-oxoguanine DNA glycosylase): implicated via orthology, IEA based on OGG1 (Hsa)
- Tsc2 (TSC complex subunit 2): marker via orthology, IEA based on TSC2 (Hsa)
- Stat3 (signal transducer and activator of transcription 3): marker via orthology, IEA based on STAT3 (Hsa)
- Stat4 (signal transducer and activator of transcription 4): marker via orthology, IEA based on STAT1 (Hsa)
- Stat1 (signal transducer and activator of transcription 1): marker via orthology, IEA based on STAT1 (Hsa)

Further genes annotated to more specific terms (1):
Mtor
